# 'de novo' actin filament nucleation

Organism: Homo sapiens
Source: Gene Ontology annotations
Aspect: biological process
Evidence codes: IBA biological aspect of ancestor; ISS sequence or structural similarity

The actin nucleation process in which actin monomers combine in the absence of any existing actin filaments; elongation of the actin oligomer formed by nucleation leads to the formation of an unbranched filament.

Genes annotated directly (1):
- JMY (junction mediating and regulatory protein, p53 cofactor): involved in, ISS; IBA

Identifier: GO:0070060
Parent terms: is a actin nucleation
